JHU-022
Homo sapiens, Harmonizome dataset Sanger Dependency Map Cancer Cell Line Proteomics

cell line derived from Oral Cavity Carcinoma Unknown (Cell Model Passports, SIDM00127)

Link: https://cellmodelpassports.sanger.ac.uk/passports/SIDM00127
Set type: cell line
Association: gene-cell line associations by differential expression of genes across cell lines
Measurement: protein expression by mass spectrometry

Higher abundance (99):
- VAMP5 (vesicle associated membrane protein 5)
- ACAD9 (acyl-CoA dehydrogenase family member 9)
- LYRM2 (LYR motif containing 2)
- NRM (nurim)
- NSDHL (NAD(P) dependent 3-beta-hydroxysteroid dehydrogenase NSDHL)
- EMC10 (ER membrane protein complex subunit 10)
- PPL (periplakin)
- PHF5A (PHD finger protein 5A)
- NSL1 (NSL1 component of MIS12 kinetochore complex)
- KRT17 (keratin 17)
- CCNK (cyclin K)
- UBE3A (ubiquitin protein ligase E3A)
- SRGAP2 (SLIT-ROBO Rho GTPase activating protein 2)
- TACC1 (transforming acidic coiled-coil containing protein 1)
- CDC5L (cell division cycle 5 like)
- ZC3HC1 (zinc finger C3HC-type containing 1)
- GLUD1 (glutamate dehydrogenase 1)
- SIPA1 (signal-induced proliferation-associated 1)
- JUNB (JunB proto-oncogene, AP-1 transcription factor subunit)
- PPP6R1 (protein phosphatase 6 regulatory subunit 1)
- PI4K2A (phosphatidylinositol 4-kinase type 2 alpha)
- CLPB (ClpB family mitochondrial disaggregase)
- SRSF6 (serine and arginine rich splicing factor 6)
- GNG10 (G protein subunit gamma 10)
- NEO1 (neogenin 1)
- ZNF219 (zinc finger protein 219)
- CCDC47 (coiled-coil domain containing 47)
- USP24 (ubiquitin specific peptidase 24)
- EVC2 (EvC ciliary complex subunit 2)
- HTATSF1 (HIV-1 Tat specific factor 1)
- WTAP (WT1 associated protein)
- COASY (Coenzyme A synthase)
- TRIT1 (tRNA isopentenyltransferase 1)
- XPOT (exportin for tRNA)
- TMX2 (thioredoxin related transmembrane protein 2)
- ABCD1 (ATP binding cassette subfamily D member 1)
- NUMA1 (nuclear mitotic apparatus protein 1)
- TSPYL1 (TSPY like 1)
- LSG1 (large 60S subunit nuclear export GTPase 1)
- PAFAH1B1 (platelet activating factor acetylhydrolase 1b regulatory subunit 1)
- PRPF4 (pre-mRNA splicing tri-snRNP complex factor PRPF4)
- CCDC86 (coiled-coil domain containing 86)
- DDX27 (DEAD-box helicase 27)
- CYB5B (cytochrome b5 type B)
- DDX60 (DExD/H-box helicase 60)
- FBXO22 (F-box protein 22)
- KCTD5 (potassium channel tetramerization domain containing 5)
- PRPF3 (pre-mRNA processing factor 3)
- ARFRP1 (ARF related protein 1)
- ANXA9 (annexin A9)
- OR4E2 (olfactory receptor family 4 subfamily E member 2)
- TRMT1L (tRNA methyltransferase 1L)
- NOP9 (NOP9 nucleolar protein)
- PTGES (prostaglandin E synthase)
- RIOK2 (RIO kinase 2)
- TMEM223 (transmembrane protein 223)
- PIP4P1 (phosphatidylinositol-4,5-bisphosphate 4-phosphatase 1)
- ITGA6 (integrin subunit alpha 6)
- ZNF566 (zinc finger protein 566)
- RGS19 (regulator of G protein signaling 19)
- NT5C3A (5'-nucleotidase, cytosolic IIIA)
- CHLSN (cholesin)
- EMD (emerin)
- YAP1 (Yes1 associated transcriptional regulator)
- GOLGB1 (golgin B1)
- BRD2 (bromodomain containing 2)
- OXLD1 (oxidoreductase like domain containing 1)
- PPM1F (protein phosphatase, Mg2+/Mn2+ dependent 1F)
- ARHGAP5 (Rho GTPase activating protein 5)
- RSF1 (remodeling and spacing factor 1)
- ITPR3 (inositol 1,4,5-trisphosphate receptor type 3)
- PLCG1 (phospholipase C gamma 1)
- KDM2A (lysine demethylase 2A)
- TMEM123 (transmembrane protein 123)
- NUP153 (nucleoporin 153)
- PPP2R5D (protein phosphatase 2 regulatory subunit B'delta)
- XPO7 (exportin 7)
- KRT5 (keratin 5)
- VCPIP1 (valosin containing protein interacting protein 1)
- NUFIP1 (nuclear FMR1 interacting protein 1)
- SPTA1 (spectrin alpha, erythrocytic 1)
- GATC (glutamyl-tRNA amidotransferase subunit C)
- AP3D1 (adaptor related protein complex 3 subunit delta 1)
- PRPF6 (pre-mRNA processing factor 6)
- LEMD3 (LEM domain containing 3)
- EHMT1 (euchromatic histone lysine methyltransferase 1)
- BEX4 (brain expressed X-linked 4)
- RNF169 (ring finger protein 169)
- RALY (RALY heterogeneous nuclear ribonucleoprotein)
- SART1 (spliceosome associated factor 1, recruiter of U4/U6.U5 tri-snRNP)
- STK4 (serine/threonine kinase 4)
- MALSU1 (mitochondrial assembly of ribosomal large subunit 1)
- PKMYT1 (protein kinase, membrane associated tyrosine/threonine 1)
- BCLAF1 (BCL2 associated transcription factor 1)
- AFF4 (ALF transcription elongation factor 4)
- ARMCX4 (armadillo repeat containing X-linked 4)
- PHIP (PHIP subunit of CUL4-Ring ligase complex)
- INTS7 (integrator complex subunit 7)
- TMEM126A (transmembrane protein 126A)

Lower abundance (98):
- AAGAB (alpha and gamma adaptin binding protein)
- AGAP3 (ArfGAP with GTPase domain, ankyrin repeat and PH domain 3)
- ALKBH1 (alkB homolog 1, histone H2A dioxygenase)
- AP3M1 (adaptor related protein complex 3 subunit mu 1)
- APEH (acylaminoacyl-peptide hydrolase)
- ARF5 (ARF GTPase 5)
- ARMC1 (armadillo repeat containing 1)
- ASCC3 (activating signal cointegrator 1 complex subunit 3)
- ASPSCR1 (ASPSCR1 tether for SLC2A4, UBX domain containing)
- BLM (BLM RecQ like helicase)
- CASP6 (caspase 6)
- CBR3 (carbonyl reductase 3)
- CCDC124 (coiled-coil domain containing 124)
- CCT6B (chaperonin containing TCP1 subunit 6B)
- CDV3 (CDV3 homolog)
- CIAPIN1 (cytokine induced apoptosis inhibitor 1)
- COPG2 (coat protein complex I subunit gamma 2)
- CTDP1 (CTD phosphatase 1)
- CYFIP1 (cytoplasmic FMR1 interacting protein 1)
- DCUN1D1 (defective in cullin neddylation 1 domain containing 1)
- DNAJC2 (DnaJ heat shock protein family (Hsp40) member C2)
- DRG1 (developmentally regulated GTP binding protein 1)
- EEF2 (eukaryotic translation elongation factor 2)
- EIF3G (eukaryotic translation initiation factor 3 subunit G)
- EIF4H (eukaryotic translation initiation factor 4H)
- EIF5B (eukaryotic translation initiation factor 5B)
- EML6 (EMAP like 6)
- EXOC4 (exocyst complex component 4)
- FAF1 (Fas associated factor 1)
- FCRLA (Fc receptor like A)
- FKBP4 (FKBP prolyl isomerase 4)
- GART (phosphoribosylglycinamide formyltransferase, phosphoribosylglycinamide synthetase, phosphoribosylaminoimidazole synthetase)
- GIGYF2 (GRB10 interacting GYF protein 2)
- GPHN (gephyrin)
- GPI (glucose-6-phosphate isomerase)
- GRHPR (glyoxylate and hydroxypyruvate reductase)
- GRPEL2 (GrpE like 2, mitochondrial)
- GSE1 (Gse1 coiled-coil protein)
- HGH1 (HGH1 cochaperone)
- HINT1 (histidine triad nucleotide binding protein 1)
- HNRNPA1 (heterogeneous nuclear ribonucleoprotein A1)
- HPYR1 (Helicobacter pylori responsive 1)
- IKZF1 (IKAROS family zinc finger 1)
- IPO5 (importin 5)
- ITCH (itchy E3 ubiquitin protein ligase)
- JUND (JunD proto-oncogene, AP-1 transcription factor subunit)
- LDHA (lactate dehydrogenase A)
- LRRC57 (leucine rich repeat containing 57)
- METAP1 (methionyl aminopeptidase 1)
- MTOR (mechanistic target of rapamycin kinase)
- NMT1 (N-myristoyltransferase 1)
- NOTCH2 (notch receptor 2)
- NUDCD2 (NudC domain containing 2)
- OVCA2 (OVCA2 serine hydrolase domain containing)
- PAFAH1B2 (platelet activating factor acetylhydrolase 1b catalytic subunit 2)
- PAICS (phosphoribosylaminoimidazole carboxylase and phosphoribosylaminoimidazolesuccinocarboxamide synthase)
- PDAP1 (PDGFA associated protein 1)
- PFDN2 (prefoldin subunit 2)
- PFN1 (profilin 1)
- PGK1 (phosphoglycerate kinase 1)
- PHACTR4 (phosphatase and actin regulator 4)
- PNP (purine nucleoside phosphorylase)
- PRIM2 (DNA primase subunit 2)
- PRPSAP2 (phosphoribosyl pyrophosphate synthetase associated protein 2)
- PSMD9 (proteasome 26S subunit, non-ATPase 9)
- PTDSS2 (phosphatidylserine synthase 2)
- RBX1 (ring-box 1)
- REXO2 (RNA exonuclease 2)
- RNASEH2B (ribonuclease H2 subunit B)
- ROCK1 (Rho associated coiled-coil containing protein kinase 1)
- SCO2 (synthesis of cytochrome C oxidase 2)
- SEC13 (SEC13 homolog, nuclear pore and COPII component)
- SGTA (small glutamine rich tetratricopeptide repeat co-chaperone alpha)
- SNX12 (sorting nexin 12)
- SNX4 (sorting nexin 4)
- SQLE (squalene epoxidase)
- SRP72 (signal recognition particle 72)
- STARD3NL (STARD3 N-terminal like)
- TADA3 (transcriptional adaptor 3)
- TBCC (tubulin folding cofactor C)
- TFCP2 (transcription factor CP2)
- TIMM8A (translocase of inner mitochondrial membrane 8A)
- TMEM263 (transmembrane protein 263)
- TMSB10 (thymosin beta 10)
- TRAPPC8 (trafficking protein particle complex subunit 8)
- TRIM16 (tripartite motif containing 16)
- TRNT1 (tRNA nucleotidyl transferase 1)
- TTLL12 (tubulin tyrosine ligase like 12)
- TUBA4B (tubulin alpha 4b)
- TXNDC17 (thioredoxin domain containing 17)
- UBA6 (ubiquitin like modifier activating enzyme 6)
- UBE2L3 (ubiquitin conjugating enzyme E2 L3)
- UGP2 (UDP-glucose pyrophosphorylase 2)
- UTP23 (UTP23 small subunit processome component)
- YWHAE (tyrosine 3-monooxygenase/tryptophan 5-monooxygenase activation protein epsilon)
- YWHAH (tyrosine 3-monooxygenase/tryptophan 5-monooxygenase activation protein eta)
- ZNHIT2 (zinc finger HIT-type containing 2)
- ZPR1 (ZPR1 zinc finger)
